# Cytotoxic T cell:Undefined

Organism: Homo sapiens
Source: Enrichr library CellMarker Augmented 2021
Set type: marker genes of a cell type
Resource: http://biocc.hrbmu.edu.cn/CellMarker/

Genes (25):
- CD1A (CD1a molecule)
- CD7 (CD7 molecule)
- LTA (lymphotoxin alpha)
- TRA (T cell receptor alpha locus)
- IFNG (interferon gamma)
- GZMA (granzyme A)
- SELE (selectin E)
- CD34 (CD34 molecule)
- CD8A (CD8 subunit alpha)
- CD5 (CD5 molecule)
- SELL (selectin L)
- CD200 (CD200 molecule)
- GZMB (granzyme B)
- CD3E (CD3 epsilon subunit of T-cell receptor complex)
- SELP (selectin P)
- FLT3 (fms related receptor tyrosine kinase 3)
- APOE (apolipoprotein E)
- IL7R (interleukin 7 receptor)
- TNF (tumor necrosis factor)
- CD3D (CD3 delta subunit of T-cell receptor complex)
- CD38 (CD38 molecule)
- MME (membrane metalloendopeptidase)
- TRB (T cell receptor beta locus)
- CD3G (CD3 gamma subunit of T-cell receptor complex)
- PTPRC (protein tyrosine phosphatase receptor type C)
